renal D-glucose absorption
Rattus norvegicus, Gene Ontology annotations

A renal system process in which D-glucose is taken up from the collecting ducts and proximal and distal loops of the nephron. In non-mammalian species, absorption may occur in related structures.

Identifier: GO:0035623
Synonyms: glucose reabsorption; nephron glucose absorption; renal glucose absorption
Parent terms: is a renal absorption; is a D-glucose transmembrane transport
Aspect: biological process
Evidence codes: IBA biological aspect of ancestor; IEA electronic annotation; IMP mutant phenotype; ISO sequence orthology; ISS sequence or structural similarity

Genes annotated directly (6):
- Slc5a4b (solute carrier family 5 (neutral amino acid transporters, system A), member 4b): involved in, IBA
- Slc5a1 (solute carrier family 5 member 1): involved in, ISS; IBA; ISO
- Ctns (cystinosin, lysosomal cystine transporter): involved in, IMP PMID:35695380
- Slc5a4 (solute carrier family 5 member 4): involved in, IBA
- Hnf1a (HNF1 homeobox A): involved in, IEA; ISO
- Slc5a2 (solute carrier family 5 member 2): involved in, ISS; IBA; ISO
